Organism: Homo sapiens
Source: miEAA, miRBase Cluster precursor

microRNAs (2):
- hsa-mir-4477a
- hsa-mir-4477b

microRNA set: chr9 41233755 41233835
